Organism: Homo sapiens
Source: Enrichr library Cancer Cell Line Encyclopedia
Set type: genes highly expressed in a cancer cell line relative to other lines
Resource: https://portals.broadinstitute.org/ccle/home

Genes (171):
ADAMTS17, ADAMTS20, ADAMTSL4, ADGRG3, ADGRG5, AFDN, ALDH1L2, ANKFN1, ANKRD27, ANKRD35, ANKRD55, APOL4, AR, ATP8B4, BEND4, C5AR1, CACNA2D4, CACNB4, CALN1, CAPN11, CARD9, CCL5, CD244, CD69, CD93,
CD96, CEACAM21, CEBPE, CEP57L1, CETP, CFAP161, CISH, CLEC11A, CLEC14A, CLEC1B, CLEC2B, CSMD3, CST7, CTSG, CTSW, CXCL11, CYP2E1, DACH1, DCSTAMP, DENND3, DKK2, DNAAF3, DOK2, DYNLT5, EBF3,
ECEL1, ECSCR, EMILIN2, ERICH4, ERVFRD-1, ESAM, F13A1, FGF23, FIGN, FLJ35024, GABRB2, GATA2, GBP5, GCSAML, GFI1B, GP6, GP9, GPR171, GPR84, HDC, HGF, HMHB1, HOPX, HSPA6, HTN3,
HTR1F, ICOS, IKZF4, IL3RA, IRAK3, IRGM, JAK3, KCNJ11, KLRF1, LAIR1, LGALS12, LINC01565, LOC100505875, LOC100506014, LOC100506385, LOC100506405, LOC100506776, LOC100507039, LOC100507392, LOC219731, LOC285548, LOC286367, LOC619207, LOC729296, LPO,
LY9, MC1R, MCEMP1, MIR646HG, MLC1, MMRN1, MPIG6B, MTMR7, MTO1, MYCT1, NCAM2, NIPSNAP3B, NKG7, NKX3-2, NLRP12, NTNG2, NUDT17, OR2L13, OSCAR, OSM, P2RX1, P2RX7, PCDH10, PCDH12, PLCH1,
PLEK, PPM1M, PRAM1, PRDM13, PRG2, PROK2, PRRT2, RASL10A, RCHY1, REEP4, RETN, RGS18, RHEX, RSPO2, RUNX1, RXFP1, SCARF1, SERPINB3, SERPINB4, SH2D2A, SLC22A16, SLC26A4, SLC26A9, SLC2A9, SLC7A2,
SOCS1, SOX18, SP7, STAB1, STAT4, SVOPL, TAL1, TBXA2R, TBXAS1, TCAM1P, TIPE2, TMEM204, TMEM272, TNFRSF8, TPTE2P6, TRDC, TRPM6, TUBE1, WT1-AS, ZDHHC14, ZNF792

Gene list: KCL22 HAEMATOPOIETIC AND LYMPHOID TISSUE
